Gene set: PMC2909662__F1
Species: Homo sapiens
Database: Harmonizome dataset PFOCR Pathway Figure Associations 2023
Description: Signaling pathways of TLR4 (Pathway Figure Optical Character Recognition, )
Study: PMC2909662
Link: https://pfocr.wikipathways.org/figures/PMC2909662__F1.html
Set type: pathway

Genes (11):
IRF3, MAL, MYD88, RELA, TIRAP, TLR1, TLR2, TLR3, TLR4, TRAF3, TRAF6
